CLDN23 (Homo sapiens): relations recorded in curated interaction databases

CLDN23 interacts with SUSD3 (IntAct/BioGRID) [PMID 32296183]; TOP3B (BioGRID) [PMID 35748872].